GO term: D-serine ammonia-lyase activity
Species: Gallus gallus
Database: Gene Ontology annotations
Description: Catalysis of the reaction: D-serine = pyruvate + NH4+.
Identifier: GO:0008721
Parent terms: is a ammonia-lyase activity
Aspect: molecular function
Evidence codes: IBA biological aspect of ancestor; IDA direct assay; IEA electronic annotation; IMP mutant phenotype

Genes annotated directly (2):
- CHDSD (chicken D-serine dehydratase): enables, IDA PMID:17977854; IDA PMID:21676877; IMP PMID:24529545; IEA; 1 more
- SRR (serine racemase): enables, IEA
